# increased actin filament binding

Organism: Schizosaccharomyces pombe
Source: PomBase single-locus phenotype annotations

A molecular function phenotype in which the binding of a protein to one or more actin filaments occurs to a greater extent than normal. The affected protein may be encoded by the mutated gene, or by a different gene.

Genes whose perturbation gives this phenotype (1):
- ain1 (alpha-actinin): ain1-R216E (amino_acid_mutation, Not assayed or wild type, Other) PMID:28338873

Identifier: FYPO:0007798
Synonyms: increased F-actin binding; increased protein-protein interaction with actin filament
Parent terms: is a increased protein-protein interaction
